lung papillary adenocarcinoma
Homo sapiens, Harmonizome dataset DISEASES Text-mining Gene-Disease Association Evidence Scores

Set type: disease
Association: gene-disease associations from automated text-mining of biomedical literature
Measurement: association by text-mining

Genes (9):
KEAP1, RRM1, EML4, NFE2L2, ABCC3, ERCC1, TP53, ALK, PCNA
